Organism: Homo sapiens
Source: GenCC gene-disease validity submissions

Genes (2):
- RPS20 (ribosomal protein S20): moderate (autosomal dominant, Ambry Genetics)
- BUB1 (BUB1 mitotic checkpoint serine/threonine kinase): limited (autosomal dominant, Ambry Genetics)

Shown not to apply (1):
- BLM (BLM RecQ like helicase): refuted evidence (unknown, Natera)

Disease: familial colorectal cancer
Identifier: MONDO:0023113
